# chromosome condensation

Organism: Drosophila melanogaster
Source: Gene Ontology annotations
Aspect: biological process
Evidence codes: IBA biological aspect of ancestor; IDA direct assay; IEA electronic annotation; IGI genetic interaction; IMP mutant phenotype; TAS traceable author statement

The progressive compaction of dispersed interphase chromatin into threadlike chromosomes prior to mitotic or meiotic nuclear division, or during apoptosis, in eukaryotic cells.

Genes annotated directly (31):
- Top1 (Topoisomerase 1): involved in, IMP PMID:10885744; IEA
- ball (ballchen): involved in, IMP PMID:25501812
- Psf2 (Partner of Sld Five 2): involved in, IMP PMID:22993141
- Dp1 (Dodeca-satellite-binding protein 1): involved in, IMP PMID:15380062
- Top2 (Topoisomerase 2): involved in, IMP PMID:25501812
- mei-41 (meiotic 41): involved in, IGI with Set8 PMID:17227890
- Cap-D2 (CAP-D2 condensin subunit): involved in, IMP PMID:25501812; IEA
- MTA1-like (Metastasis associated 1-like): involved in, IMP PMID:25501812
- barr (barren): involved in, IMP PMID:25501812
- Set8 (SET domain containing 8): involved in, IDA PMID:17227890; IGI with mei-41 PMID:17227890; IBA
- Mi-2 (Mi-2): involved in, IMP PMID:25501812
- Pp1-87B (Protein phosphatase 1 at 87B): involved in, IMP PMID:1330679
- Mcm2 (Minichromosome maintenance 2): involved in, IMP PMID:12808023
- HDAC1 (Histone deacetylase 1): involved in, IMP PMID:25501812
- gwl (greatwall): involved in, IMP PMID:14970188
- Mcm10 (Minichromosome maintenance 10): involved in, IMP PMID:12808023; IMP PMID:20498296
- Orc2 (Origin recognition complex subunit 2): involved in, IMP PMID:12808023
- Su(var)2-10 (Suppressor of variegation 2-10): involved in, IMP PMID:11390354
- baf (barrier to autointegration factor): involved in, IGI with ball PMID:25501812; IMP PMID:25501812
- fs(1)Ya (female sterile (1) Young arrest): involved in, IMP PMID:8601487
- Cap-G (Chromosome associated protein G): involved in, IMP PMID:25501812
- Myb (Myb oncogene-like): involved in, IMP PMID:17450131
- MBD-like (Methyl-CpG binding domain protein-like): involved in, IMP PMID:25501812
- Mcm5 (Minichromosome maintenance 5): involved in, IMP PMID:12808023
- Cap-H2 (Chromosome associated protein H2): involved in, IEA
- glu (gluon): involved in, IMP PMID:25501812
- SkpA (SKP1-related A): involved in, IMP PMID:12730292
- aurB (aurora B): involved in, IMP PMID:25501812
- SMC2 (Structural maintenance of chromosomes 2): involved in, IMP PMID:25501812
- spn-B (spindle B): involved in, TAS PMID:10449356
- Cdc45 (Cell division cycle 45): involved in, IMP PMID:12808023

Genes annotated directly: involved in, IBA (23):
- His1:CG31617 (histone H1)
- His1:CG33801 (histone H1)
- His1:CG33804 (histone H1)
- His1:CG33807 (histone H1)
- His1:CG33810 (histone H1)
- His1:CG33813 (histone H1)
- His1:CG33816 (histone H1)
- His1:CG33819 (histone H1)
- His1:CG33822 (histone H1)
- His1:CG33825 (histone H1)
- His1:CG33828 (histone H1)
- His1:CG33831 (histone H1)
- His1:CG33834 (histone H1)
- His1:CG33837 (histone H1)
- His1:CG33840 (histone H1)
- His1:CG33843 (histone H1)
- His1:CG33846 (histone H1)
- His1:CG33849 (histone H1)
- His1:CG33852 (histone H1)
- His1:CG33855 (histone H1)
- His1:CG33858 (histone H1)
- His1:CG33861 (histone H1)
- His1:CG33864 (histone H1)

Further genes annotated to more specific terms (17):
Incenp, mod(mdg4), sls, spn-E, Slbp, Orc5, Invadolysin, Su(var)2-HP2, neb, Topors, Mink, Yeti, prod, vas, Cap-D3, corto, aub

Identifier: GO:0030261
Synonyms: eukaryotic chromosome condensation; nuclear chromosome condensation
Parent terms: is a chromosome organization
Child terms with annotated genes: mitotic chromosome condensation (22); meiotic chromosome condensation (7)
